Organism: Homo sapiens
Source: PathWhiz, Enrichment Map gene sets

Genes (11):
- GLYCTK (glycerate kinase)
- GPAM (glycerol-3-phosphate acyltransferase, mitochondrial)
- PLPP2 (phospholipid phosphatase 2)
- ALDH3A1 (aldehyde dehydrogenase 3 family member A1)
- PLPP1 (phospholipid phosphatase 1)
- AGPAT1 (1-acylglycerol-3-phosphate O-acyltransferase 1)
- LIPC (lipase C, hepatic type)
- GPD2 (glycerol-3-phosphate dehydrogenase 2)
- LPL (lipoprotein lipase)
- AKR1B1 (aldo-keto reductase family 1 member B)
- GPD1 (glycerol-3-phosphate dehydrogenase 1)

Pathway: D-Glyceric Acidura
Identifier: PW000505
